GO term: protein-glycine ligase activity, initiating
Species: Dictyostelium discoideum
Database: Gene Ontology annotations
Description: Catalysis of the posttranslational transfer of a glycine residue to the gamma-carboxyl group(s) of one or more specific glutamate residues on a target protein.
Identifier: GO:0070736
Synonyms: protein glycylase activity, initiating
Parent terms: is a protein-glycine ligase activity
Aspect: molecular function
Evidence codes: IBA biological aspect of ancestor

Genes annotated directly (1):
- DDB_G0281541 (hypothetical protein): enables, IBA
